Cell type: Regulatory T cell 1, Skin
Species: Homo sapiens
Database: CellMarker 2.0
Papers: LAG3 (CD223) and autoimmunity: Emerging evidence. Journal of autoimmunity 2020 (PMID 32576412)
Tissue: Skin
Condition: normal

Marker genes (2):
- LAG3 (lymphocyte activating 3): review (PMID 32576412)
- ITGA2 (integrin subunit alpha 2): review (PMID 32576412)
